GO term: regulation of type II interferon production
Species: Gallus gallus
Database: Gene Ontology annotations
Description: Any process that modulates the frequency, rate, or extent of interferon-gamma production. Interferon-gamma is also known as type II interferon.
Identifier: GO:0032649
Synonyms: regulation of interferon-gamma production
Parent terms: is a regulation of cytokine production
Regulates: regulates type II interferon production
Child terms with annotated genes: negative regulation of type II interferon production (8); positive regulation of type II interferon production (19)
Aspect: biological process
Evidence codes: IEA electronic annotation

Genes annotated directly: involved in, IEA (5):
UFC1 CD47 UBA5 UFSP2 CD276

Further genes annotated to more specific terms (25):
- A0A8V0ZVG0
- ARID5A (AT rich interactive domain 5A (MRF1-like))
- C1QBP (complement C1q binding protein)
- CRTAM (cytotoxic and regulatory T-cell molecule)
- FADD (Fas associated via death domain)
- GAS6 (growth arrest specific 6)
- HSPD1 (heat shock protein family D (Hsp60) member 1)
- IL10 (interleukin 10)
- IL12A (interleukin 12A)
- IL12B (interleukin 12B)
- IL18 (interleukin 18)
- IL18R1 (interleukin 18 receptor 1)
- IL1RL2 (interleukin 1 receptor like 2)
- IL33R (interleukin 33 receptor)
- ISL1 (ISL LIM homeobox 1)
- LAPTM5 (lysosomal protein transmembrane 5)
- PDE4B (phosphodiesterase 4B)
- PDE4D (phosphodiesterase 4D)
- RARA (retinoic acid receptor alpha)
- SCRIB (scribble planar cell polarity protein)
- TLR3 (toll like receptor 3)
- TLR4 (toll like receptor 4)
- TXK (TXK tyrosine kinase)
- ZC3H12A (zinc finger CCCH-type containing 12A)
- ZFPM1 (zinc finger protein, FOG family member 1)
